Organism: Homo sapiens
Source: Harmonizome dataset GO Biological Process Annotations 2015
Set type: biological process

Genes (10):
BGLAP, CD36, CIDEA, CYP11A1, EGFR, FGL1, IDI1, LY6D, SLC22A7, UGT3A2

Gene list: response to phenylpropanoid
Any process that results in a change in state or activity of a cell or organism (in terms of movement, secretion, enzyme production, gene expression, etc.) as the result of a phenylpropanoid stimulus. The process begins with detection of the stimulus and ends with a change in state or activity or the cell or organism. A phenylpropanoid is any of secondary metabolites with structures based on a phenylpropane skeleton. The class includes phenylpropanoid esters, flavonoids, anthocyanins, coumarins and many small phenolic molecules. Phenylpropanoids are also precursors of lignin. (Gene Ontology, GO_0080184)
Link: http://amigo.geneontology.org/amigo/term/GO:0080184
